Gene set: Optic atrophy-intellectual disability syndrome ORPHA:401777
Species: Homo sapiens
Database: Enrichr library Orphanet Augmented 2021
Set type: genes associated with a disease
Resource: http://www.orphadata.org/

Genes (101):
ARHGAP39, TMEM59L, FAT4, DDAH1, GNG12, LAMB1, PCDH7, PARVA, APBB2, EPB41L1, PFN2, MAGI1, CPE, GLRB, MAP1B, SCARA3, PTPRG, CDR2L, DAB2IP, PTPN21, AADAT, DENND2B, CDC42BPA, CHST3, SEZ6L2,
MPDZ, RAI14, MEIS3, COL4A2, LARP6, LRP4, ITSN1, TANC1, FERMT2, FARP1, SYDE1, B4GALNT1, AGAP1, GPR161, TMEM47, BACE1, TEAD1, MEIS2, SGCE, ADCY6, NCS1, MID1, ADGRL2, CNN3, DZIP1,
FIGN, HSPA12A, CACNA2D1, NUAK1, TENM3, YAP1, RND3, KITLG, RBFOX2, NR2F1, LIMCH1, OBSL1, COL12A1, PLS3, NCKAP1, TJP1, FKBP10, ENAH, CASKIN2, SMARCA1, GNA11, BCAR1, CCN1, AMOTL2, WWTR1,
ANTXR1, GPC1, FKBP9, SOX9, ARHGEF17, CAP2, ARHGEF25, CCN2, MTSS2, NR2F2, DOCK1, NLGN2, NES, PTPRF, PCGF2, TBX2, RASSF8, SNX7, EGFR, SLIT2, KIRREL1, AKAP12, FAT1, DCLK2, LIFR,
FNDC4
